Organism: Homo sapiens
Source: Alliance of Genome Resources disease annotations
Evidence codes: IAGP association of genotype and phenotype; IEA electronic annotation

Associated genes (5):
- CACNA1S (calcium voltage-gated channel subunit alpha1 S): implicated, IAGP PMID:9199552; IAGP
- RYR3 (ryanodine receptor 3): implicated via orthology, IEA based on unc-68 (Cel)
- RYR1 (ryanodine receptor 1): implicated via orthology, IEA based on Ryr1 (Mmu), unc-68 (Cel) | implicated, IAGP
- RYR2 (ryanodine receptor 2): implicated via orthology, IEA based on unc-68 (Cel)
- CACNG1 (calcium voltage-gated channel auxiliary subunit gamma 1): implicated, IAGP PMID:8395940

Further genes annotated to more specific terms (3):
- STAC3 (SH3 and cysteine rich domain 3)
- MYH3 (myosin heavy chain 3)
- CHRNG (cholinergic receptor nicotinic gamma subunit)

Disease: malignant hyperthermia
A muscle tissue disease that is characterized by a drastic and uncontrolled increase in skeletal muscle oxidative metabolism, which overwhelms the body's capacity to supply oxygen, remove carbon dioxide, and regulate body temperature and that has material basis in heterozygous mutation in the ryanodine receptor gene (RYR1) on chromosome 19q13. Manifestations of malignant hyperthermia (MH) are precipitated by certain volatile anesthetics (i.e., halothane, isoflurane, sevoflurane, desflurane, enflurane), either alone or in conjunction with a depolarizing muscle relaxant (specifically, succinylcholine).
Identifier: DOID:8545
Synonyms: anesthesia hyperthermia; anesthesia related hyperthermia; anesthesia related hyperthermias; malignant hyperpyrexia; malignant hyperpyrexia due to anesthesia; malignant hyperpyrexias
Parent terms: is a autosomal dominant disease; is a muscle tissue disease; is a Postoperative Complications; is a Hyperthermia; is a Intraoperative Complications
Child terms with annotated genes: congenital myopathy 13 (1); contractures, pterygia, and spondylocarpotarsal fusion syndrome (2); King Denborough syndrome (1)
